Organism: Homo sapiens
Source: miEAA, GO Annotations indirect mature (part 2 of 2)

microRNAs, continued:
hsa-miR-8077 hsa-miR-527 hsa-miR-4657 hsa-miR-6831-5p hsa-miR-103a-2-5p hsa-miR-3916 hsa-miR-3150b-5p hsa-miR-548ah-3p hsa-miR-3126-3p hsa-miR-3680-3p hsa-miR-7156-3p hsa-miR-6785-5p hsa-miR-6778-5p hsa-miR-491-5p hsa-miR-29b-3p hsa-miR-548z hsa-miR-6499-5p hsa-miR-224-3p hsa-miR-378g hsa-miR-7162-3p hsa-miR-186-3p hsa-miR-6834-3p hsa-miR-135a-5p hsa-miR-150-3p hsa-miR-7159-3p
hsa-miR-6728-3p hsa-miR-6731-5p hsa-miR-6131 hsa-miR-500b-5p hsa-miR-519d-5p hsa-miR-6880-5p hsa-miR-3622b-5p hsa-miR-509-3-5p hsa-miR-8074 hsa-miR-4799-3p hsa-miR-502-3p hsa-miR-7106-5p hsa-miR-6762-3p hsa-miR-33b-3p hsa-miR-4718 hsa-miR-1321 hsa-miR-661 hsa-miR-30e-3p hsa-miR-492 hsa-miR-6808-3p hsa-miR-6827-5p hsa-miR-3178 hsa-miR-518e-5p hsa-miR-562 hsa-miR-4511
hsa-miR-3616-3p hsa-miR-30c-1-3p hsa-miR-188-5p hsa-miR-6791-3p hsa-miR-4292 hsa-miR-5585-5p hsa-miR-6836-3p hsa-miR-1183 hsa-miR-6515-5p hsa-miR-6794-5p hsa-miR-508-5p hsa-miR-511-5p hsa-miR-181b-3p hsa-miR-378i hsa-miR-6890-5p hsa-miR-7114-5p hsa-miR-654-3p hsa-miR-4433a-3p hsa-miR-1307-3p hsa-miR-373-3p hsa-miR-570-5p hsa-miR-193a-5p hsa-miR-627-3p hsa-miR-520h hsa-miR-432-3p
hsa-miR-339-5p hsa-miR-517c-3p hsa-miR-4645-3p hsa-miR-4787-3p hsa-miR-7155-3p hsa-miR-4325 hsa-miR-4709-5p hsa-miR-365b-5p hsa-miR-5692a hsa-miR-647 hsa-miR-3122 hsa-miR-4768-5p hsa-miR-4720-5p hsa-miR-6843-3p hsa-miR-6126 hsa-miR-1225-5p hsa-miR-576-5p hsa-miR-1913 hsa-miR-4276 hsa-miR-18a-5p hsa-miR-4729 hsa-miR-548aq-3p hsa-miR-548aa hsa-miR-4680-3p hsa-miR-122b-5p
hsa-miR-5197-3p hsa-miR-5585-3p hsa-miR-224-5p hsa-miR-5699-5p hsa-miR-4659b-3p hsa-miR-1180-3p hsa-miR-4708-5p hsa-miR-215-5p hsa-miR-98-5p hsa-miR-362-3p hsa-miR-325 hsa-miR-4791 hsa-miR-1226-3p hsa-miR-767-5p hsa-miR-30c-5p hsa-miR-27a-3p hsa-miR-6845-3p hsa-miR-595 hsa-miR-7856-5p hsa-miR-6771-5p hsa-miR-5089-3p hsa-miR-518f-5p hsa-miR-5688 hsa-miR-6747-3p hsa-miR-5692c
hsa-miR-183-3p hsa-miR-8055 hsa-miR-4496 hsa-miR-3918 hsa-miR-6760-3p hsa-miR-6761-5p hsa-miR-4438 hsa-miR-135b-5p hsa-miR-138-5p hsa-miR-6895-3p hsa-miR-26b-5p hsa-miR-1236-5p hsa-miR-128-2-5p hsa-miR-203b-5p hsa-miR-4283 hsa-miR-6729-5p hsa-miR-6842-3p hsa-miR-433-5p hsa-miR-6838-5p hsa-miR-650 hsa-miR-519b-5p hsa-miR-34b-3p hsa-miR-345-5p hsa-miR-513c-3p hsa-miR-10b-5p
hsa-miR-593-5p hsa-miR-5195-3p hsa-miR-6739-3p hsa-miR-5196-3p hsa-miR-664a-5p hsa-miR-6134 hsa-miR-3174 hsa-miR-3180-3p hsa-miR-3934-5p hsa-miR-644a hsa-miR-8063 hsa-miR-1238-3p hsa-miR-4793-3p hsa-miR-6858-3p hsa-miR-613 hsa-miR-338-5p hsa-miR-4746-3p hsa-miR-3652 hsa-miR-500b-3p hsa-miR-548j-3p hsa-miR-378f hsa-miR-548ak hsa-miR-222-5p hsa-miR-100-3p hsa-miR-452-3p
hsa-miR-196a-3p hsa-miR-1285-5p hsa-miR-96-5p hsa-miR-3658 hsa-miR-3689b-3p hsa-miR-4795-5p hsa-miR-3654 hsa-miR-1301-3p hsa-miR-548ba hsa-miR-192-3p hsa-miR-4253 hsa-miR-125b-5p hsa-miR-802 hsa-miR-4756-3p hsa-miR-208a-3p hsa-miR-185-5p hsa-miR-891a-3p hsa-miR-664b-3p hsa-miR-219b-3p hsa-miR-6071 hsa-miR-548t-3p hsa-miR-1299 hsa-miR-1275 hsa-let-7e-5p hsa-miR-3976
hsa-miR-20b-3p hsa-miR-4275 hsa-miR-378a-3p hsa-miR-6516-3p hsa-miR-7156-5p hsa-miR-522-3p hsa-miR-493-3p hsa-miR-6736-3p hsa-miR-421 hsa-miR-3910 hsa-miR-181c-3p hsa-miR-3651 hsa-miR-564 hsa-miR-7-1-3p hsa-miR-5001-3p hsa-miR-32-3p hsa-miR-6871-5p hsa-miR-2114-3p hsa-miR-7846-3p hsa-miR-1912-3p hsa-miR-532-5p hsa-miR-6079 hsa-miR-642b-3p hsa-miR-3201 hsa-miR-8067
hsa-miR-1182 hsa-miR-4728-3p hsa-miR-3622a-5p hsa-miR-6776-5p hsa-miR-122b-3p hsa-miR-4724-5p hsa-miR-411-3p hsa-miR-655-3p hsa-miR-548n hsa-miR-371b-5p hsa-miR-6781-5p hsa-miR-7152-5p hsa-miR-4684-5p hsa-miR-4646-5p hsa-miR-7110-5p hsa-miR-503-5p hsa-miR-6745 hsa-miR-3613-3p hsa-miR-3141 hsa-miR-6764-3p hsa-miR-6881-3p hsa-miR-6129 hsa-miR-30d-3p hsa-miR-1322 hsa-miR-7852-3p
hsa-miR-103a-3p hsa-miR-302e hsa-miR-888-3p hsa-miR-615-5p hsa-miR-93-5p hsa-miR-944 hsa-miR-1273c hsa-miR-4673 hsa-miR-646 hsa-miR-146a-3p hsa-miR-6512-3p hsa-miR-7847-3p hsa-miR-4665-5p hsa-miR-372-3p hsa-miR-4747-5p hsa-miR-6130 hsa-miR-1909-5p hsa-miR-6127 hsa-miR-6780b-3p hsa-miR-7108-5p hsa-miR-4504 hsa-miR-4672 hsa-miR-548l hsa-miR-34b-5p hsa-miR-7151-3p
hsa-miR-3140-5p hsa-miR-205-5p hsa-miR-653-5p hsa-miR-371a-5p hsa-miR-4653-3p hsa-miR-518c-3p hsa-miR-6870-5p hsa-miR-367-3p hsa-miR-4436a hsa-miR-3129-3p hsa-miR-483-3p hsa-miR-3667-3p hsa-miR-381-5p hsa-miR-6732-5p hsa-miR-5588-5p hsa-miR-6891-5p hsa-miR-4651 hsa-miR-4529-5p hsa-miR-655-5p hsa-miR-1827 hsa-miR-571 hsa-miR-3935 hsa-miR-129-2-3p hsa-miR-6752-3p hsa-miR-4772-3p
hsa-miR-4689 hsa-miR-924 hsa-miR-3115 hsa-miR-6813-3p hsa-miR-302a-3p hsa-miR-1266-3p hsa-miR-149-5p hsa-miR-523-5p hsa-miR-6812-5p hsa-miR-4724-3p hsa-miR-7160-5p hsa-miR-7111-5p hsa-miR-1207-5p hsa-miR-4499 hsa-miR-335-3p hsa-miR-517-5p hsa-miR-3144-5p hsa-miR-548am-3p hsa-miR-1208 hsa-miR-431-5p hsa-miR-29c-3p hsa-miR-6756-3p hsa-miR-499b-3p hsa-miR-4652-3p hsa-miR-548at-5p
hsa-miR-6500-5p hsa-miR-3620-3p hsa-miR-30a-3p hsa-miR-451b hsa-miR-4786-3p hsa-miR-3689d hsa-miR-887-5p hsa-miR-519e-3p hsa-miR-6755-3p hsa-miR-6744-5p hsa-miR-6782-3p hsa-miR-3975 hsa-miR-4487 hsa-miR-6747-5p hsa-miR-552-5p hsa-let-7a-5p hsa-miR-6735-5p hsa-miR-500a-5p hsa-miR-1256 hsa-miR-4684-3p hsa-miR-6844 hsa-miR-6831-3p hsa-miR-668-3p hsa-miR-623 hsa-miR-518a-3p
hsa-miR-548ao-5p hsa-miR-6754-3p hsa-miR-4722-5p hsa-miR-6891-3p hsa-miR-3941 hsa-miR-3920 hsa-miR-6766-5p hsa-miR-7844-5p hsa-miR-1291 hsa-miR-3202 hsa-miR-4494 hsa-miR-875-3p hsa-miR-4318 hsa-miR-548c-3p hsa-miR-548ax hsa-miR-383-3p hsa-miR-410-3p hsa-miR-4685-3p hsa-miR-455-3p hsa-miR-6784-3p hsa-miR-3167 hsa-miR-4725-5p hsa-miR-4433a-5p hsa-miR-5685 hsa-miR-548bb-3p
hsa-miR-3190-5p hsa-miR-4279 hsa-miR-6857-5p hsa-miR-615-3p hsa-miR-6744-3p hsa-miR-6853-3p hsa-miR-4745-3p hsa-miR-7850-5p hsa-miR-656-5p hsa-miR-3945 hsa-miR-1914-3p hsa-miR-384 hsa-miR-363-3p hsa-miR-892c-3p hsa-miR-6873-5p hsa-miR-4755-3p hsa-miR-1537-5p hsa-miR-15b-5p hsa-miR-1304-5p hsa-miR-196a-5p hsa-miR-129-1-3p hsa-miR-6796-3p hsa-miR-642a-3p hsa-miR-593-3p hsa-miR-6889-3p
hsa-miR-5693 hsa-miR-1265 hsa-miR-3620-5p hsa-miR-3150a-3p hsa-miR-580-3p hsa-miR-200a-3p hsa-miR-6829-5p hsa-miR-15b-3p hsa-miR-16-1-3p hsa-miR-6717-5p hsa-miR-208b-3p hsa-miR-495-3p hsa-miR-1252-5p hsa-miR-376a-5p hsa-miR-513a-3p hsa-miR-3064-3p hsa-miR-146a-5p hsa-miR-4258 hsa-miR-151a-5p hsa-miR-519a-5p hsa-miR-7150 hsa-miR-3691-3p hsa-miR-2682-3p hsa-miR-6505-5p hsa-miR-422a
hsa-miR-4664-5p hsa-miR-182-5p hsa-miR-6864-3p hsa-miR-6851-5p hsa-miR-765 hsa-miR-6769b-3p hsa-miR-3156-3p hsa-miR-8065 hsa-miR-6771-3p hsa-miR-3617-5p hsa-miR-6822-3p hsa-miR-5683 hsa-miR-6783-5p hsa-miR-548e-3p hsa-miR-328-3p hsa-miR-548ah-5p hsa-miR-657 hsa-miR-6511b-3p hsa-miR-4775 hsa-miR-4674 hsa-miR-6780b-5p hsa-miR-181c-5p hsa-miR-548aq-5p hsa-miR-548p hsa-miR-3606-5p
hsa-miR-5189-3p hsa-miR-486-5p hsa-miR-345-3p hsa-miR-5681b hsa-miR-4301 hsa-miR-342-5p hsa-miR-1184 hsa-miR-3200-3p hsa-miR-6828-3p hsa-miR-7157-3p hsa-miR-573 hsa-miR-6083 hsa-miR-3974 hsa-miR-520f-5p hsa-miR-4311 hsa-miR-5684 hsa-miR-3135b hsa-miR-302b-3p hsa-miR-548x-5p hsa-miR-4429 hsa-miR-3119 hsa-miR-6827-3p hsa-miR-4777-3p hsa-miR-92a-1-5p hsa-miR-342-3p
hsa-miR-759 hsa-miR-4677-5p hsa-miR-557 hsa-miR-4330 hsa-miR-548d-3p hsa-miR-6770-5p hsa-miR-922 hsa-miR-548b-5p hsa-miR-656-3p hsa-miR-15a-5p hsa-miR-548v hsa-miR-4711-5p hsa-miR-4668-5p hsa-miR-5195-5p hsa-miR-517a-3p hsa-miR-151a-3p hsa-miR-1295a hsa-miR-4420 hsa-miR-3179 hsa-miR-4727-3p hsa-miR-5001-5p hsa-miR-577 hsa-miR-4285 hsa-miR-429 hsa-miR-6849-5p
hsa-miR-3170 hsa-miR-6721-5p hsa-miR-548ae-5p hsa-miR-4308 hsa-miR-181b-2-3p hsa-miR-4326 hsa-miR-4803 hsa-miR-196b-5p hsa-miR-96-3p hsa-miR-148b-3p hsa-miR-3689c hsa-miR-184 hsa-miR-548o-3p hsa-miR-499a-5p hsa-miR-132-3p hsa-miR-301b-5p hsa-miR-3184-5p hsa-miR-106b-3p hsa-miR-5190 hsa-miR-1205 hsa-miR-5587-5p hsa-miR-3924 hsa-miR-3944-5p hsa-miR-4277 hsa-miR-518f-3p
hsa-miR-29a-5p hsa-miR-1248 hsa-miR-340-5p hsa-miR-4268 hsa-miR-649 hsa-miR-125a-3p hsa-miR-124-5p hsa-miR-3136-5p hsa-miR-337-3p hsa-miR-3923 hsa-miR-3614-5p hsa-miR-627-5p hsa-miR-6775-3p hsa-miR-4795-3p hsa-miR-205-3p hsa-miR-548bb-5p hsa-miR-450a-5p hsa-miR-454-3p hsa-miR-4738-3p hsa-miR-4272 hsa-miR-548h-5p hsa-miR-101-3p hsa-miR-181a-2-3p hsa-miR-596 hsa-miR-4463
hsa-miR-18b-5p hsa-miR-2115-3p hsa-miR-550a-3p hsa-miR-3199 hsa-miR-4740-3p hsa-miR-3907 hsa-miR-4678 hsa-miR-6081 hsa-miR-1245b-3p hsa-miR-4732-5p hsa-miR-6776-3p hsa-miR-199a-5p hsa-miR-22-3p hsa-miR-583 hsa-miR-1908-5p hsa-miR-874-3p hsa-miR-195-5p hsa-miR-2116-5p hsa-miR-4521 hsa-miR-3148 hsa-miR-409-3p hsa-miR-519b-3p hsa-miR-3690 hsa-miR-4271 hsa-miR-4762-5p
hsa-miR-7161-3p hsa-miR-3612 hsa-miR-33a-3p hsa-miR-1292-3p hsa-miR-889-5p hsa-miR-1233-3p hsa-miR-6072 hsa-miR-541-3p hsa-miR-622 hsa-miR-3912-5p hsa-miR-4454 hsa-miR-4269 hsa-miR-490-3p hsa-miR-3065-5p hsa-miR-548x-3p hsa-miR-6868-5p hsa-miR-4469 hsa-miR-6793-5p hsa-miR-9500 hsa-miR-1258 hsa-miR-4667-5p hsa-miR-4666a-5p hsa-miR-6826-3p hsa-miR-4731-5p hsa-miR-4422
hsa-miR-744-5p hsa-miR-4491 hsa-miR-4323 hsa-miR-6878-5p hsa-miR-4690-3p hsa-miR-1301-5p hsa-miR-570-3p hsa-miR-3689b-5p hsa-miR-5572 hsa-miR-8072 hsa-miR-7851-3p hsa-miR-4321 hsa-miR-4503 hsa-miR-6760-5p hsa-miR-5591-5p hsa-miR-4452 hsa-miR-3135a hsa-miR-188-3p hsa-miR-1285-3p hsa-miR-3130-3p hsa-miR-4477a hsa-miR-552-3p hsa-miR-3158-5p hsa-miR-6802-3p hsa-miR-5002-3p
hsa-miR-5582-5p hsa-miR-580-5p hsa-miR-4767 hsa-miR-4668-3p hsa-miR-3616-5p hsa-miR-7155-5p hsa-miR-4522 hsa-miR-548ap-3p hsa-miR-3191-3p hsa-miR-5706 hsa-miR-3183 hsa-miR-510-3p hsa-miR-600 hsa-miR-520d-3p hsa-miR-6867-3p hsa-miR-6814-5p hsa-miR-544a hsa-miR-548g-3p hsa-miR-6513-3p hsa-miR-6882-3p hsa-miR-371a-3p hsa-miR-21-5p hsa-miR-449a hsa-miR-145-5p hsa-miR-1255b-5p
hsa-miR-532-3p hsa-miR-5589-3p hsa-miR-651-3p hsa-miR-216a-3p hsa-miR-3650 hsa-miR-3121-3p hsa-miR-1262 hsa-miR-498-5p hsa-miR-889-3p hsa-miR-6857-3p hsa-miR-1538 hsa-miR-148a-3p hsa-miR-4999-3p hsa-miR-148a-5p hsa-miR-4763-5p hsa-miR-6819-3p hsa-miR-3663-5p hsa-miR-7-2-3p hsa-miR-6128 hsa-miR-4474-3p hsa-miR-515-5p hsa-miR-130b-5p hsa-miR-5186 hsa-miR-4712-3p hsa-miR-3681-3p
hsa-miR-608 hsa-miR-210-3p hsa-miR-5698 hsa-miR-5689 hsa-miR-92a-2-5p hsa-miR-6509-3p hsa-miR-6849-3p hsa-miR-4314 hsa-miR-6792-3p hsa-miR-1236-3p hsa-miR-7977 hsa-miR-3622b-3p hsa-miR-1206 hsa-miR-4446-5p hsa-miR-5010-5p hsa-miR-106a-3p hsa-miR-4704-3p hsa-miR-548c-5p hsa-miR-4733-3p hsa-miR-4691-3p hsa-miR-3943 hsa-miR-4694-3p hsa-miR-873-3p hsa-miR-6508-5p hsa-miR-3689e
hsa-miR-4427 hsa-miR-95-5p hsa-miR-3677-5p hsa-miR-202-3p hsa-miR-3692-3p hsa-miR-1976 hsa-miR-4273 hsa-miR-3117-3p hsa-miR-1269b hsa-miR-4290 hsa-miR-2110 hsa-miR-17-5p hsa-miR-6074 hsa-miR-3162-5p hsa-miR-6715b-5p hsa-miR-340-3p hsa-miR-302a-5p hsa-miR-548m hsa-miR-193b-3p hsa-miR-3619-5p hsa-miR-221-5p hsa-miR-6735-3p hsa-miR-628-5p hsa-miR-6133 hsa-miR-34c-5p
hsa-miR-4686 hsa-miR-6886-5p hsa-miR-1249-5p hsa-miR-4646-3p hsa-miR-603 hsa-miR-433-3p hsa-miR-1264 hsa-miR-548ay-5p hsa-miR-939-5p hsa-miR-3674 hsa-miR-324-3p hsa-miR-4482-3p hsa-miR-548ar-5p hsa-miR-6777-5p hsa-miR-548f-3p hsa-miR-4324 hsa-miR-8059 hsa-miR-6512-5p hsa-miR-3160-5p hsa-miR-4259 hsa-miR-374b-3p hsa-miR-3118 hsa-miR-4533 hsa-miR-3678-3p hsa-miR-943
hsa-miR-548ap-5p hsa-miR-6883-3p hsa-miR-3977 hsa-miR-634 hsa-miR-5194 hsa-miR-196b-3p hsa-miR-1295b-3p hsa-miR-3978 hsa-miR-936 hsa-miR-199a-3p hsa-miR-6865-5p hsa-miR-3189-3p hsa-miR-4436b-3p hsa-miR-181d-5p hsa-miR-4520-3p hsa-miR-4534 hsa-miR-6830-3p hsa-miR-484 hsa-miR-629-3p hsa-miR-6866-5p hsa-let-7i-3p hsa-miR-4435 hsa-miR-1296-3p hsa-miR-151b hsa-miR-548aj-5p
hsa-miR-6076 hsa-miR-4768-3p hsa-miR-24-1-5p hsa-miR-6854-5p hsa-miR-631 hsa-miR-4467 hsa-miR-3159 hsa-miR-519c-5p hsa-miR-4698 hsa-miR-3680-5p hsa-miR-6090 hsa-miR-6861-5p hsa-miR-1324 hsa-miR-3194-5p hsa-miR-6506-5p hsa-miR-548y hsa-miR-1251-5p hsa-miR-223-3p hsa-miR-6805-3p hsa-miR-626 hsa-miR-450a-2-3p hsa-miR-365a-5p hsa-miR-761 hsa-miR-548au-3p hsa-miR-519a-3p
hsa-miR-1-3p hsa-miR-6759-3p hsa-miR-567 hsa-miR-4661-3p hsa-miR-520c-3p hsa-miR-126-3p hsa-miR-6501-3p hsa-miR-1250-5p hsa-miR-100-5p hsa-miR-4304 hsa-miR-1267 hsa-miR-6823-3p hsa-miR-1266-5p hsa-miR-6773-3p hsa-miR-449c-3p hsa-miR-26a-2-3p hsa-miR-4492 hsa-miR-4720-3p hsa-miR-6505-3p hsa-miR-5579-5p hsa-miR-543 hsa-miR-4763-3p hsa-miR-376c-3p hsa-miR-130a-3p hsa-miR-7111-3p
hsa-miR-8485 hsa-let-7a-2-3p hsa-miR-4313 hsa-miR-3196 hsa-miR-4424 hsa-miR-4701-3p hsa-miR-5582-3p hsa-miR-8073 hsa-miR-4328 hsa-let-7d-3p hsa-miR-4286 hsa-miR-3678-5p hsa-miR-23b-5p hsa-miR-3936 hsa-miR-4734 hsa-miR-3671 hsa-miR-127-5p hsa-miR-6829-3p hsa-miR-200c-5p hsa-miR-520g-5p hsa-miR-6818-3p hsa-miR-4716-5p hsa-let-7b-3p hsa-miR-1910-5p hsa-miR-5100
hsa-miR-4738-5p hsa-miR-3928-3p hsa-miR-6729-3p hsa-miR-550b-2-5p hsa-miR-5690 hsa-miR-4481 hsa-miR-885-3p hsa-miR-1257 hsa-miR-3662 hsa-miR-1255a hsa-miR-6075 hsa-miR-525-5p hsa-miR-568 hsa-miR-3611 hsa-miR-3173-3p hsa-miR-486-3p hsa-miR-505-5p hsa-miR-4676-5p hsa-miR-548f-5p hsa-miR-6858-5p hsa-miR-578 hsa-miR-4796-3p hsa-miR-4676-3p hsa-miR-183-5p hsa-miR-200a-5p
hsa-miR-4726-5p hsa-miR-4675 hsa-miR-1293 hsa-miR-150-5p hsa-miR-1252-3p hsa-miR-148b-5p hsa-miR-4758-3p hsa-miR-133a-3p hsa-miR-6515-3p hsa-miR-298 hsa-miR-106b-5p hsa-miR-6805-5p hsa-miR-4638-5p hsa-miR-4644 hsa-miR-5696 hsa-miR-185-3p hsa-miR-296-3p hsa-miR-6716-3p hsa-miR-6799-5p hsa-miR-221-3p hsa-miR-581 hsa-miR-6806-5p hsa-miR-4726-3p hsa-miR-155-5p hsa-miR-3529-5p
hsa-miR-99b-3p hsa-miR-99a-3p hsa-miR-4699-3p hsa-miR-4540 hsa-miR-7159-5p hsa-miR-19a-5p hsa-miR-6754-5p hsa-miR-6846-5p hsa-miR-6890-3p hsa-miR-4742-3p hsa-let-7i-5p hsa-miR-3191-5p hsa-miR-3692-5p hsa-miR-7845-5p hsa-miR-1225-3p hsa-miR-6852-3p hsa-miR-744-3p hsa-miR-329-5p hsa-miR-579-3p hsa-miR-190a-5p hsa-miR-548e-5p hsa-miR-548av-3p hsa-miR-548ae-3p hsa-miR-152-3p hsa-miR-466
hsa-miR-1234-3p hsa-miR-4710 hsa-miR-92b-3p hsa-miR-764 hsa-miR-652-5p hsa-miR-769-3p hsa-miR-3529-3p hsa-miR-302d-5p hsa-miR-488-3p hsa-miR-4711-3p hsa-miR-326 hsa-miR-4774-5p hsa-miR-371b-3p hsa-miR-197-3p hsa-miR-4457 hsa-miR-16-5p hsa-miR-4441 hsa-miR-4742-5p hsa-miR-6511a-5p hsa-miR-106a-5p hsa-miR-4760-3p hsa-miR-199b-3p hsa-miR-6750-3p hsa-miR-3609 hsa-miR-4714-5p
hsa-miR-3140-3p hsa-miR-6756-5p hsa-miR-6818-5p hsa-miR-7113-3p hsa-miR-520e-3p hsa-miR-5589-5p hsa-miR-4531 hsa-miR-4519 hsa-miR-6508-3p hsa-miR-6746-5p hsa-miR-4423-5p hsa-miR-425-3p hsa-miR-6855-5p hsa-miR-4632-5p hsa-miR-4282 hsa-miR-6720-5p hsa-miR-3121-5p hsa-miR-21-3p hsa-miR-630 hsa-miR-548q hsa-miR-4471 hsa-miR-548ab hsa-miR-4506 hsa-miR-6837-5p hsa-miR-6509-5p
hsa-miR-6882-5p hsa-miR-554 hsa-miR-548a-3p hsa-miR-22-5p hsa-miR-708-5p hsa-miR-381-3p hsa-miR-4778-3p hsa-miR-4688 hsa-miR-4716-3p hsa-miR-4270 hsa-miR-3679-3p

microRNA set: mRNA binding (GO:0003729)
